Organism: Arabidopsis thaliana
Source: Gene Ontology annotations
Aspect: biological process
Evidence codes: IBA biological aspect of ancestor

Genes annotated directly (3):
- ATYKT62 (Synaptobrevin family protein): involved in, IBA
- VCL1 (vacuoleless1 (VCL1)): involved in, IBA
- YKT61 (SNARE-like superfamily protein): involved in, IBA

GO term: vacuole fusion, non-autophagic
The fusion of two vacuole membranes to form a single vacuole.
Identifier: GO:0042144
Synonyms: homotypic vacuole fusion; homotypic vacuole fusion (non-autophagic); homotypic vacuole fusion, non-autophagic; vacuole fusion (non-autophagic)
Parent terms: is a vacuole fusion
